# luteinizing hormone signaling pathway

Organism: Bos taurus
Source: Gene Ontology annotations
Aspect: biological process
Evidence codes: IBA biological aspect of ancestor; IEA electronic annotation; ISS sequence or structural similarity

A G protein-coupled receptor signaling pathway initiated by luteinizing hormone binding to its receptor on the surface of a target cell, and ending with the regulation of a downstream cellular process.

Genes annotated directly (2):
- LHB (luteinizing hormone subunit beta): involved in, IBA
- LHCGR (luteinizing hormone/choriogonadotropin receptor): involved in, IBA; IEA; ISS

Identifier: GO:0042700
Synonyms: luteinizing hormone signalling pathway
Parent terms: is a G protein-coupled receptor signaling pathway
